GO term: mitochondrial pyruvate carrier complex
Species: Saccharomyces cerevisiae S288C
Database: Gene Ontology annotations
Description: An inner mitochondrial protein carrier capable of transporting pyruvate into the mitochondrion.
Identifier: GO:7770001
Parent terms: is a inner mitochondrial membrane protein complex; is a transmembrane transporter complex
Aspect: cellular component
Evidence codes: IDA direct assay

Genes annotated directly (3):
- MPC1 (pyruvate transporter MPC1): part of, IDA PMID:22628558; IDA PMID:35278701
- MPC3 (mitochondrial pyruvate carrier): part of, IDA PMID:22628558
- MPC2 (mitochondrial pyruvate carrier): part of, IDA PMID:22628558
